Transcription factor: IKZF3 (IKAROS family zinc finger 3)
Species: Homo sapiens
Database: ChEA3 tissue library, hematopoietic
Content: genes co-expressed with the factor in samples of this tissue

Co-expressed genes (300):
TRAJ1, IGHM, POU2AF1, CD79A, SYNE2, BLK, PITPNM2, TRAJ57, PAX5, TRAJ2, FCMR, TRAJ12, TRAJ5, CARD11, TRAJ4, SP140, TRAJ61, PLEKHG1, NIBAN3, TRAJ58, TRAJ56, LOC100421166, TRAJ59, CLEC17A, CYB561A3,
TLR10, PLEKHA2, TRAJ7, BACH2, TRDV3, FCRL2, TRAJ10, SIT1, FCRLA, RP1-172N19.1, KLHL14, TRAJ3, MS4A1, FCRL3, RP11-746M1.2, ARL10, TNFRSF13C, ADTRP, RALGPS2, TRAJ39, PARP15, TRAJ29, CD19, TRAJ26, KSR2,
VOPP1, CNR2, TRAJ21, BCL7A, ZFYVE9P2, ZC3H12D, DACT3, LOC440461, RASAL1, ETS1, CD22, KLRD1, SRMS, TRAJ24, SPIB, RUBCNL, BCAS4, IKZF1, IGLJ1, TNFRSF13B, MAPK13, RIMS2, FGF13, CA5A, SIPA1L3,
CACNG8, HIP1R, RP11-234P3.2, IGLJ6, RP11-395A23.1, TRAJ18, SMIM14, AC007136.1, SSTR2, ZNF519, HLA-DQA1, HVCN1, TRAJ51, TRAJ17, ABCB4, LEF1, SPOCK2, APBB2, TRAJ14, SH2D3A, TBC1D27P, TFEB, AC004824.1, AC004824.2, ZBTB32,
LIPG, PRRG4, CELSR1, RP11-815I9.3, DMWD, XKRX, RASGRF1, TLCD2, NUAK2, LIMK1, CDC20B, IGHVII-30-43, GSDMB, TRAJ13, ADAMTS4, TRAJ52, GDA, ZBTB8B, AC156455.2, ADAMTSL3, SH3BP5, TMEM134, CYP3A5, CBX7, AEBP1,
PCDHA4, RAB11FIP4, BMF, AIM2, TRABD2A, TRAJ38, RPL34P17, CATSPERG, WFDC1, IL21R, CXCR5, ICOSLG, ZNF382, ADGRF1, SLC35E3, GEMIN6, AFF3, TLR9, HYAL4, MAP3K14, SCD5, HUNK, MIPOL1, EML1, PLPP2,
FAM228B, DMD, LRWD1, ZNF674, RCSD1, SYT13, TMEM266, SYTL2, HINFP, PDE4C, TYRO3, SLC14A2, PLEKHG2, TSPAN10, ZNF556, RP11-536C10.3, ZFP14, PHLDB1, LRCH3, NAPSB, CHST6, RBM22P2, GPR157, RHOH, ZFP36L1,
ELAPOR1, FCRL5, SKOR1, ATM, GLB1L3, TMEM120B, CCDC90B, TRAJ60, SAG, CTD-2324A24.2, NOS1, HRG, XXBAC-BPG248L24.10, PIK3C2B, CACNA1A, PLA2G4C, FADS3, CTB-159G17.3, RP11-286N22.8, COLEC12, RDH16, AS3MT, USP8, ZNF554, USHBP1,
EMP2, KIAA1328, PCDHB1, OPA3, CCL16, C5AR2, ST6GALNAC6, UGT8, S1PR3, TCF3, TSLIG3C, ACBD7, AC098826.5, ZNF70, MYO15A, KCNJ6, DISP2, ZNF713, ETFBKMT, DRAXIN, SYVN1, SLAMF6, OPRD1, RABEP2, ZNF793,
GPR152, SULT1B1, PKD1L2, CDK14, IYD, TLR7, SCRG1, SCN3B, RP11-294O2.1, REXO1L1P, TRAJ48, P2RX5-TAX1BP3, TNFRSF9, MPV17L, TOGARAM2, APBA3, KIR3DX1, C2orf81, CSPG4P12, TTC21A, SIGLEC15, LBH, NANOG, TCL1A, MDS2,
IFNLR1, CTD-2245F17.3, METTL2B, CHST12, DENND2A, FARP1, HAMP, ZNF200, CFAP221, EML6, SERAC1, TMEM167AP1, MCF2L2, ZNF831, BICRA, WTIP, HCAR1, BMPR1A, CR2, ASTN2, CPT1C, WNT3, POMT2, C4orf36, ERBB2,
CNDP1, MARVELD3, ITGA1, ZNF774, TRIM16L, AC131097.4, NUGGC, RPAP2, BIRC3, CDKL5, EHMT1, RP11-333E13.4, KLF8, MGAT4C, SFI1, TRIM73, ATXN3, APOBEC3G, LTO1, L2HGDH, RP1L1, LAMA5, AC010975.2, GNG7, CECR2
